Organism: Homo sapiens
Source: PTMsigDB
Category: disease-associated sites curated by PhosphoSitePlus

Proteins with sites that go up (9):
- GRIN2B (glutamate ionotropic receptor NMDA type subunit 2B): S1303 up; PMID 25434386
- P68431: K56-ac up
- MAPK3 (mitogen-activated protein kinase 3): T202 up; Y204 up; PMID 33820494
- EZR (ezrin): T567 up; PMID 34540823
- AKT1 (AKT serine/threonine kinase 1): S473 up; PMID 33820494
- MAPK7 (mitogen-activated protein kinase 7): S731 up; T733 up; PMID 31201162
- ACSS2 (acyl-CoA synthetase short chain family member 2): S659 up; PMID 28552616
- SRC (SRC proto-oncogene, non-receptor tyrosine kinase): Y419 up; PMID 24358106
- ATF5 (activating transcription factor 5): K29-ac up

Proteins with sites that go down (1):
- PTBP2 (polypyrimidine tract binding protein 2): K137-sm down

Signature: glioma
